Organism: Drosophila melanogaster
Source: Alliance of Genome Resources curated wild-type expression

Genes expressed here (1):
- Tk (Tachykinin): (adult stage, immunohistochemistry) PMID:21165976

Structure: adult protocerebral SMP Tachykinin neuron
Adult neuron that expresses Tachykinin (FBgn0037976) whose cell body is located in the superior medial posterior protocerebrum. It is part of a cluster of around 24 cells (Winther et al., 2003).
Identifier: FBbt:00110310
Synonyms: adult SMP neuron
Parent terms: is a supraesophageal ganglion neuron; is a neurosecretory cell of adult brain; is a adult Tachykinin neuron of the central nervous system; part of protocerebrum
